GO0006958 complement activation classical pathway
Homo sapiens, miEAA, miRWalk GO mature

microRNAs (25):
- hsa-let-7a-5p
- hsa-miR-101-3p
- hsa-miR-10a-5p
- hsa-miR-124-3p
- hsa-miR-132-3p
- hsa-miR-142-3p
- hsa-miR-16-5p
- hsa-miR-181a-5p
- hsa-miR-183-5p
- hsa-miR-186-5p
- hsa-miR-18a-3p
- hsa-miR-193b-3p
- hsa-miR-19b-3p
- hsa-miR-26b-5p
- hsa-miR-335-5p
- hsa-miR-340-5p
- hsa-miR-361-5p
- hsa-miR-421
- hsa-miR-425-5p
- hsa-miR-520b-3p
- hsa-miR-520e-3p
- hsa-miR-548b-3p
- hsa-miR-652-3p
- hsa-miR-93-5p
- hsa-miR-98-5p
